NONHSAG002388
Homo sapiens, miEAA, NPInter mature

microRNAs (3):
- hsa-miR-218-1-3p
- hsa-miR-33a-3p
- hsa-miR-33b-3p
